# tRNA pseudouridine(55) synthase activity

Organism: Pseudomonas aeruginosa PAO1
Source: Gene Ontology annotations
Aspect: molecular function
Evidence codes: IEA electronic annotation

Catalysis of the reaction: uridine(55) in tRNA = pseudouridine(55) in tRNA.

Genes annotated directly (1):
- truB (tRNA pseudouridine synthase B): enables, IEA

Identifier: GO:0160148
Parent terms: is a tRNA pseudouridine synthase activity
